Organism: Rattus norvegicus
Source: Gene Ontology annotations
Aspect: biological process
Evidence codes: IBA biological aspect of ancestor; IDA direct assay; IEA electronic annotation; ISO sequence orthology

Genes annotated directly (4):
- Agxt (alanine--glyoxylate aminotransferase): involved in, ISO
- Cbs (cystathionine beta synthase): involved in, IEA; ISO
- Cdo1 (cysteine dioxygenase type 1): involved in, IDA PMID:16611641; IBA; IEA; ISO
- Csad (cysteine sulfinic acid decarboxylase): involved in, IDA (occurs in liver) PMID:9635011

GO term: L-cysteine catabolic process
The chemical reactions and pathways resulting in the breakdown of L-cysteine.
Identifier: GO:0019448
Synonyms: L-cysteine breakdown; L-cysteine catabolism; L-cysteine degradation
Parent terms: is a sulfur amino acid catabolic process; is a amino acid catabolic process; is a proteinogenic amino acid catabolic process
